GO term: B cell receptor apoptotic signaling pathway
Species: Gallus gallus
Database: Gene Ontology annotations
Description: An extrinsic apoptotic signaling pathway initiated by the cross-linking of an antigen receptor on a B cell.
Identifier: GO:1990117
Synonyms: B cell receptor extrinsic apoptotic signaling pathway
Parent terms: is a B cell receptor signaling pathway; is a extrinsic apoptotic signaling pathway; part of B cell apoptotic process
Aspect: biological process
Evidence codes: IEA electronic annotation

Genes annotated directly (1):
- NFKBIZ (NFKB inhibitor zeta): involved in, IEA
